CTXN1 (Homo sapiens): relations recorded in MSigDB transcription factor motif sets

CTXN1 has its expression controlled by FOXJ2; REPIN1; TCF12.